Organism: Mus musculus
Source: Mouse Genome Informatics, Mammalian Phenotype annotations of single-gene genotypes

Genes whose perturbation gives this phenotype (2):
- Gata3 (GATA binding protein 3): Gata3<tm1Gsv>/Gata3<tm1Gsv> PMID:18955134
- Sox4 (SRY (sex determining region Y)-box 4): Sox4<tm1Cle>/Sox4<tm1Cle> PMID:8614465

Further genes annotated to more specific terms (83):
Adam19, Aldh1a2, Ate1, b2b1060Clo, b2b1625Clo, b2b1854Clo, b2b1879Clo, b2b1941Clo, b2b2140Clo, b2b243.1Clo, b2b243Clo, b2b2736.2Clo, b2b2736Clo, b2b2966Clo, b2b3077Clo, b2b3260Clo, b2b540Clo, b2b954Clo, Bmpr2, Brd2, Carm1, Cc2d2a, Ccp110, Cert1, Chrd,
Chtop, Cited2, Cplane1, Cplane2, Dhx35, Dock1, Dvl2, Dvl3, Ece1, Ednra, Flna, Foxp1, Fuz, hlb549, Hoxa3, Ift140, Ift88, Jun, Lama5, Lrp2, Ltbp1, Mecom, Meis2, Morc2a, Mosmo,
Mrtfb, Ndst1, Nf1, Nrp1, Ntf3, Nxn, Parva, Pax3, Pbx1, Pcsk5, Pcsk6, Pierce1, Plxnd1, Pnn, Psph, Ptcra, Qsox1, Rdh10, Rxra, Sema3c, Setd5, Sh3pxd2a, Snx17, Sox11, Ssr1,
Ssr2, Tab1, Tbc1d32, Tbx1, Tfap2a, Vegfa, Wdpcp, Wnt5a

Phenotype: abnormal aorticopulmonary septum morphology
any structural anomaly of the spiral septum that separates the truncus arteriosus into a ventral pulmonary trunk and the dorsal aorta
Identifier: MP:0010650
Synonyms: abnormal aortico-pulmonary spiral septum morphology; abnormal aorto-pulmonary septum morphology; abnormal aortopulmonary septum morphology
Parent terms: is a abnormal heart septum morphology
Child terms with annotated genes: aorticopulmonary septal defect (85)
